Organism: Caenorhabditis elegans
Source: WormEnrichr library Phenotypes WormBase 2018
Set type: genes associated with a phenotype

Genes (28):
- C33D12.17 (ncRNA)
- cdk-4 (Cyclin-dependent kinase 4 homolog)
- ceh-22 (Homeobox domain-containing protein;Homeobox protein ceh-22)
- ceh-31 (Homeobox protein ceh-31)
- cki-1 (Cyclin-dependent kinase inhibitor 1)
- cki-2 (Cyclin-dependent kinase inhibitor domain-containing protein)
- cog-1 (Homeobox domain-containing protein)
- cyd-1 (G1/S-specific cyclin-D)
- cye-1 (G1/S-specific cyclin-E)
- dpl-1 (Transcription factor dpl-1)
- efl-1 (E2F/DP family winged-helix DNA-binding domain-containing protein)
- egl-32
- egl-43 (Zinc finger protein egl-43)
- fos-1 (Transcription factor fos-1)
- fzr-1 (Fizzy-related protein homolog)
- gon-11
- gon-3
- gon-4 (GON-4-like protein)
- gon-5
- gon-6
- hda-1 (Histone deacetylase 1)
- let-610
- lin-9 (Protein lin-9)
- mig-5 (Segment polarity protein dishevelled homolog mig-5)
- mom-5 (Protein mom-5)
- R03C1.6 (ncRNA)
- top-3A (DNA topoisomerase 3)
- unc-53 (Adapter protein unc-53;Calponin-homology (CH) domain-containing protein)

Gene list: somatic gonad development variant WBPhenotype:0000399
